Organism: Homo sapiens
Source: Enrichr library miRTarBase 2017
Set type: experimentally supported targets of a microRNA
Resource: http://mirtarbase.mbc.nctu.edu.tw/

Genes (57):
- SLC7A1 (solute carrier family 7 member 1)
- CLDN4 (claudin 4)
- CCNF (cyclin F)
- DMRT2 (doublesex and mab-3 related transcription factor 2)
- COX6B1 (cytochrome c oxidase subunit 6B1)
- TUBB2A (tubulin beta 2A class IIa)
- COL1A1 (collagen type I alpha 1 chain)
- SKI (SKI proto-oncogene)
- PLXND1 (plexin D1)
- H1-4 (H1.4 linker histone, cluster member)
- GDE1 (glycerophosphodiester phosphodiesterase 1)
- TAF8 (TATA-box binding protein associated factor 8)
- INAFM1 (InaF motif containing 1)
- POM121C (POM121 transmembrane nucleoporin C)
- WARS1 (tryptophanyl-tRNA synthetase 1)
- SPA17 (sperm autoantigenic protein 17)
- TRIM28 (tripartite motif containing 28)
- TIAL1 (TIA1 cytotoxic granule associated RNA binding protein like 1)
- UBALD2 (UBA like domain containing 2)
- PPM1N (protein phosphatase, Mg2+/Mn2+ dependent 1N (putative))
- POU2F3 (POU class 2 homeobox 3)
- ADGRL1 (adhesion G protein-coupled receptor L1)
- IPCEF1 (interaction protein for cytohesin exchange factors 1)
- HLA-B (major histocompatibility complex, class I, B)
- B4GALT7 (beta-1,4-galactosyltransferase 7)
- DRAXIN (dorsal inhibitory axon guidance protein)
- RAD54L2 (RAD54 like 2)
- SLC39A11 (solute carrier family 39 member 11)
- PNRC2 (proline rich nuclear receptor coactivator 2)
- GPX1 (glutathione peroxidase 1)
- MED28 (mediator complex subunit 28)
- ZMAT1 (zinc finger matrin-type 1)
- SLC6A8 (solute carrier family 6 member 8)
- AOC1 (amine oxidase copper containing 1)
- ORC6 (origin recognition complex subunit 6)
- RNF4 (ring finger protein 4)
- MAP1S (microtubule associated protein 1S)
- FADS6 (fatty acid desaturase 6)
- PKM (pyruvate kinase M1/2)
- SLC35H1 (solute carrier family 35 member H1)
- NPTX1 (neuronal pentraxin 1)
- FGF19 (fibroblast growth factor 19)
- SLC12A7 (solute carrier family 12 member 7)
- ZSCAN25 (zinc finger and SCAN domain containing 25)
- CHST3 (carbohydrate sulfotransferase 3)
- AKT1S1 (AKT1 substrate 1)
- PHF19 (PHD finger protein 19)
- SPTBN2 (spectrin beta, non-erythrocytic 2)
- ABCG8 (ATP binding cassette subfamily G member 8)
- KBTBD12 (kelch repeat and BTB domain containing 12)
- LAX1 (lymphocyte transmembrane adaptor 1)
- TIMM8B (translocase of inner mitochondrial membrane 8 homolog B)
- TMEM91 (transmembrane protein 91)
- ELK1 (ETS transcription factor ELK1)
- SLC2A8 (solute carrier family 2 member 8)
- FBXW8 (F-box and WD repeat domain containing 8)
- BARX2 (BARX homeobox 2)

Gene set: hsa-miR-3620-5p
